microRNA set: NONMMUG016771
Species: Mus musculus
Database: miEAA, NPInter mature

microRNAs (4):
- mmu-miR-134-5p
- mmu-miR-186-5p
- mmu-miR-1224-5p
- mmu-miR-382-5p
